SCD6
Saccharomyces cerevisiae, YeastEnrichr library PPI Hubs BioGRID 2018

Set type: interaction partners of the named gene

Genes (75):
- ATG1 (serine/threonine protein kinase ATG1)
- CDC19 (pyruvate kinase CDC19)
- CDC24 (Rho family guanine nucleotide exchange factor CDC24)
- CDC33 (translation initiation factor eIF4E)
- CDC39 (CCR4-NOT core subunit CDC39)
- CRM1 (exportin CRM1)
- DCP1 (Dcp1p)
- DCP2 (decapping enzyme complex catalytic subunit)
- DHH1 (DExD/H-box ATP-dependent RNA helicase DHH1)
- DRS2 (aminophospholipid-translocating P4-type ATPase DRS2)
- DSN1 (MIND complex subunit DSN1)
- EAP1 (Eap1p)
- EBS1 (Ebs1p)
- EDC3 (Edc3p)
- ENO2 (phosphopyruvate hydratase ENO2)
- ESL2 (Esl2p)
- GDB1 (bifunctional 4-alpha-glucanotransferase/amylo-alpha-1,6-glucosidase)
- GYP1 (GTPase-activating protein GYP1)
- HEF3 (translation elongation factor EF-3)
- HEK2 (Hek2p)
- HMT1 (protein-arginine omega-N methyltransferase HMT1)
- HSE1 (ESCRT-0 subunit protein HSE1)
- HSP12 (lipid-binding protein HSP12)
- HSP82 (Hsp90 family chaperone HSP82)
- ISF1 (Isf1p)
- KOG1 (ubiquitin-binding TORC1 subunit KOG1)
- LSM2 (Sm-like protein LSM2)
- LSM4 (U6 snRNA complex subunit LSM4)
- LSM5 (RNA-binding protein LSM5)
- LYS9 (saccharopine dehydrogenase (NADP+, L-glutamate-forming))
- PAB1 (polyadenylate-binding protein)
- PAT1 (deadenylation-dependent mRNA-decapping factor PAT1)
- PET309 (Pet309p)
- PSP2 (Psp2p)
- RIM1 (Rim1p)
- RIM4 (Rim4p)
- RPL16A (60S ribosomal protein uL13 RPL16A)
- RPL2A (60S ribosomal protein uL2 RPL2A)
- RPL2B (60S ribosomal protein uL2 RPL2B)
- RPL3 (60S ribosomal protein uL3 RPL3)
- RPL4A (60S ribosomal protein uL4 RPL4A)
- RPL4B (60S ribosomal protein uL4 RPL4B)
- RPP0 (60S ribosomal protein uL10 RPP0)
- RPS0A (40S ribosomal protein uS2 RPS0A)
- RPS0B (40S ribosomal protein uS2 RPS0B)
- RPS12 (40S ribosomal protein eS12 RPS12)
- RPS1B (40S ribosomal protein eS1 RPS1B)
- RPS28A (40S ribosomal protein eS28 RPS28A)
- RPS28B (40S ribosomal protein eS28 RPS28B)
- RPS3 (40S ribosomal protein uS3 RPS3)
- RPS4A (40S ribosomal protein eS4 RPS4A)
- RPS4B (40S ribosomal protein eS4 RPS4B)
- SAM50 (SAM complex subunit SAM50)
- SBP1 (Sbp1p)
- SCJ1 (Scj1p)
- SCP160 (Scp160p)
- SMC4 (condensin subunit SMC4)
- SRO9 (Sro9p)
- SSA1 (Hsp70 family ATPase SSA1)
- SSA2 (Hsp70 family chaperone SSA2)
- SSB1 (Hsp70 family ATPase SSB1)
- SSB2 (Hsp70 family ATPase SSB2)
- SSE1 (adenyl-nucleotide exchange factor SSE1)
- TDH3 (glyceraldehyde-3-phosphate dehydrogenase (phosphorylating) TDH3)
- TEF1 (translation elongation factor EF-1 alpha)
- TEF2 (translation elongation factor EF-1 alpha)
- TIF3 (Tif3p)
- TIF4631 (translation initiation factor eIF4G)
- TIF4632 (translation initiation factor eIF4G)
- TIF5 (translation initiation factor eIF5)
- UBC
- UTP11 (rRNA-processing protein UTP11)
- WHI3 (mRNA-binding protein WHI3)
- YCK1 (serine/threonine protein kinase YCK1)
- YRA1 (RNA-binding protein YRA1)
